RAB11FIP5
Homo sapiens, miEAA, NPInter mature

microRNAs (21):
hsa-miR-195-3p, hsa-miR-196a-3p, hsa-miR-423-3p, hsa-miR-212-5p, hsa-miR-15b-3p, hsa-miR-761, hsa-miR-1914-3p, hsa-miR-151a-3p, hsa-miR-3065-3p, hsa-miR-323a-3p, hsa-miR-4271, hsa-miR-7-2-3p, hsa-miR-466, hsa-miR-149-3p, hsa-miR-15a-3p, hsa-miR-16-1-3p, hsa-miR-3188, hsa-miR-424-3p, hsa-miR-497-3p, hsa-miR-6838-5p, hsa-miR-214-3p
